Organism: Homo sapiens
Source: miEAA, GO Annotations indirect mature

microRNAs (6):
hsa-miR-125a-5p hsa-miR-16-5p hsa-miR-193b-3p hsa-miR-335-5p hsa-miR-500a-3p hsa-miR-760

microRNA set: laminin-8 complex (GO:0043257)
